Organism: Homo sapiens
Source: Human Phenotype Ontology gene annotations

Genes with this phenotype in their diseases (12):
- SLC37A4 (solute carrier family 37 member 4): Glycogen storage disease due to glucose-6-phosphatase deficiency type Ib (ORPHA:79259, very frequent)
- PYGL (glycogen phosphorylase L): glycogen storage disease VI (OMIM:232700, 3/3); Glycogen storage disease due to liver glycogen phosphorylase deficiency (ORPHA:369, very frequent)
- SDHA (succinate dehydrogenase complex flavoprotein subunit A): neurodegeneration with ataxia and late-onset optic atrophy (OMIM:619259, 1/1)
- AKT2 (AKT serine/threonine kinase 2): Hypoinsulinemic hypoglycemia and body hemihypertrophy (ORPHA:293964, very frequent)
- FARS2 (phenylalanyl-tRNA synthetase 2, mitochondrial): combined oxidative phosphorylation defect type 14 (OMIM:614946, 1/2)
- HNF4A (hepatocyte nuclear factor 4 alpha): Congenital hyperinsulinism due to HNF4A deficiency (ORPHA:263455, frequent)
- PHKG2 (phosphorylase kinase catalytic subunit gamma 2): glycogen storage disease IXc (OMIM:613027, 2/2)
- SHARPIN (SHANK associated RH domain interactor): autoinflammation with episodic fever and immune dysregulation (OMIM:620795, 1/2)
- SLC2A2 (solute carrier family 2 member 2): Fanconi-Bickel syndrome (ORPHA:2088, very frequent)
- FOCAD (focadhesin): liver disease, severe congenital (OMIM:619991, 2/14)
- PHKB (phosphorylase kinase regulatory subunit beta): glycogen storage disease IXb (OMIM:261750)
- PGM1 (phosphoglucomutase 1): PGM1-congenital disorder of glycosylation (OMIM:614921, 2/19)

Phenotype: Increased hepatic glycogen content
An increase in the amount of glycogen stored in hepatocytes compared to normal.
Identifier: HP:0006568
Synonyms: Increased liver glycogen content
Parent terms: is a Abnormal hepatic glycogen storage
